Organism: Homo sapiens
Source: Gene Ontology annotations
Aspect: biological process
Evidence codes: IBA biological aspect of ancestor; IDA direct assay; IEA electronic annotation; IMP mutant phenotype

Genes annotated directly (8):
- EMG1 (EMG1 N1-specific pseudouridine methyltransferase): involved in, IMP PMID:27798105; IEA; IBA
- FDXACB1 (ferredoxin-fold anticodon binding domain containing 1): involved in, IEA; IBA
- METTL15 (methyltransferase 15, mitochondrial 12S rRNA N4-cytidine): involved in, IDA PMID:31665743; IDA PMID:32371392; IBA
- METTL15P1 (methyltransferase like 15 pseudogene 1): involved in, IBA
- NOP2 (NOP2 nucleolar protein): involved in, IBA
- NSUN5 (NOP2/Sun RNA methyltransferase 5): involved in, IDA PMID:31428936; IDA PMID:31722427; IBA; IEA
- NSUN6 (NOP2/Sun RNA methyltransferase 6): involved in, IBA
- SPOUT1 (SPOUT domain containing methyltransferase 1): involved in, IDA PMID:39671501

Further genes annotated to more specific terms (2):
BUD23, TRMT112

GO term: rRNA base methylation
The addition of a methyl group to an atom in the nucleoside base portion of a nucleotide residue in an rRNA molecule.
Identifier: GO:0070475
Parent terms: is a rRNA methylation
Child terms with annotated genes: rRNA (guanine-N7)-methylation (2)
